Transcription factor: TEAD4 (TEA domain transcription factor 4)
Species: Homo sapiens
Database: ChEA3 tissue library, innate immunity
Content: genes co-expressed with the factor in samples of this tissue

Co-expressed genes (300):
GCGR, PRR5, S100A3, BATF, FPGS, PTGIR, FAM186B, METTL1, OGFR, PACSIN3, CDC42EP2, SAPCD2, APOL2, GATA5, NECTIN2, FSTL3, TYMP, SLAMF1, ZNRF1, TCF15, SDF2L1, SLC25A28, MAD2L2, TSPAN33, LIMS2,
SNCG, KLRG2, NOD1, SYDE1, BOP1, GGCT, GCKR, ZGPAT, SPHK1, APOL1, UBE2S, ATAD3B, GGN, C1orf21, BCORP1, CYP7B1, CD40, ATAD3A, SPATA31E1, BCL3, EHD1, ACOX3, GNPNAT1, MICALL1, TNIP1,
ZNF598, PVR, CPNE7, RAD9A, MRPS2, ETV7, IL1RN, RBM17, HOXD11, C1orf122, MRPS24, STAT5A, THAP3, NPW, ITPKC, TMEM63B, KCNG3, MRPL50P2, MRPL14, CTHRC1, HLX, CTU1, ACTL8, HAPLN3, ADPRS,
ISG15, CHMP4B, SELENOO, CTNNBL1, NANS, UBE2SP1, ARID5A, PARP12, ANGPTL4, GADD45G, CARM1, LENG9, ADA, SPINDOC, DTX2, PML, PES1, RHCG, BAG1, YBX3, PTX3, SBNO2, ZNF784, ADIRF, TRADD,
PDCD5, ETV3L, GBP2, NCS1, CDK9, SSTR2, ZBTB17, INAFM1, LRRC32, RPLP0P2, ARFRP1, SOCS1, DNAAF1, TRIP10, GPR42, SHFL, PERM1, CCDC71L, MUC1, SLC2A6, EPOP, ICAM1, PDSS1, STX5, LAMB3,
CCDC9, RP11-134F2.8, IL15RA, C1QL2, LTC4S, GNRH2, EXOC3L1, IFI35, NFKBIE, ISG20, LY6K, CTC-479C5.12, MSC, FFAR3, GJA9, RRP36, GFPT2, TTC4, TNFRSF6B, PANX1, NEFH, SDHDP2, PRCC, MANF, TRMT61A,
TSSC4, EIF5A, COL5A3, DNPEP, CDCA4, IL10, YIPF2, SCN1B, PRPF3, LRG1, STAT4, MOB2, MRPL27, GFER, CLUH, EIF3B, MARCHF9, R3HDM4, FBXL8, TNIP3, UBE2J2, YJU2, ADRB2, RP11-234B24.6, P2RY6,
RELA, SACK1B, IL27, ERFE, SLCO4A1, PGM5, NIPAL4, SOX18, RP11-574K11.31, RHOC, RUMY1, RDH14, SMS, GTF2F2, C2orf76, ELL, IL15, PRODH2, EPHA8, TMEM217, NFKBIB, VAV1, ATP10A, ALYREF, RPL23AP29,
RELB, PTPN2, VPS9D1, TNFRSF1B, SMG9, BMP2, RPS9, RTP4, COASY, BATF2, TSFM, DOHH, ANKLE2, CKB, MYBBP1A, AC110615.1, ADAD2, AC006011.4, C18ORF21, SCO1, ATRIP, RP4-583P15.15, NFKB2, IL4R, MAPK11,
ANKRD16, BST2, CAPSL, TEN1, IL7, GSDMD, ZP3, TJP2, PUS1, COX7A1, RPL13P, PHF11, GATA6, STRIP2, TIMM9, CDC26, TRMU, GPR132, SLAMF7, REM1, MOV10, FBXL15, CCL5, ANO7L1, CEBPD,
KRTCAP3, FJX1, TLX1, PLEKHO1, RRP7A, FBXL6, RP11-384C12.1, NOC4L, MRPL28, MCRIP1, MAD2L1BP, ZNHIT2, MMP24OS, OXTR, CTD-2192J16.22, ADORA2A, MRPL32, ENTREP3, GS1-393G12.13, RND1, EPO, G0S2, SLX9, SLC41A2, CDC42EP5,
MIIP, HSCB, TNIP2, GBP1P1, GPATCH3, EMC9, RILP, CREB3, LIMK2, TREH, IGFBP4, LIN37, GPAT4, PTPN1, RP11-1012A1.7, HS3ST3B1, N4BP2L1, AANAT, SETP9, RNF31, POLR3G, BMP1, PTRH2, HMGN2P46, TRAF3IP2
